Organism: Homo sapiens
Source: Harmonizome dataset Klijn et al., Nat. Biotechnol., 2015 Cell Line Gene Expression Profiles
Set type: cell line
Association: gene-cell line associations by differential expression of gene across cell lines
Measurement: gene expression by RNA-seq

High expression (844):
KLHL9, SCFD2, VPS52, ZDHHC21, C4orf46, MTHFSD, FIP1L1, DCUN1D4, CDC5L, TIGD5, TRAM2-AS1, PPID, SNAPC3, ETFDH, HSP90AB3P, ALX3, SNRPC, MCM3, TRAM2, MRPL14, URAHP, NEIL3, LOC399491, JRK, SLC35B2,
NAF1, MIR23AHG, AFG3L1P, DRC4, EFR3A, PAK1IP1, HSP90AB1, CCN2, DEF8, MIR4667, SPAG8, LOC100129104, LPIN1, WIZ, HCG25, AARS2, NFIX, ZNF414, ARL2BP, LILRB3, CCDC107, CREB5, PUF60, RXRB, ZC3H3,
OGFOD1, MIR937, ZNF623, PSIP1, CLTA, RING1, RBPJ, COPRS, TESK1, ARMC6, MIR762, CATSPER3, STX10, PSME3IP1, NFIB, FTO, POLR2C, NPR2, RAD23A, GLO1, PITX1, TAF11, HSP90AB2P, TAP2, NUDT21,
MBNL1-AS1, GADD45GIP1, FNDC8, MFAP2, WDR46, TLN1, EEF1D, DANCR, KCNK6, TOGARAM2, LOC100288162, RECK, UTP23, USP46-DT, KCTD9, C19orf53, FTO-IT1, ASAP1, ARHGEF39, LINC01963, EXT1, PRR7, AKAP8, BBS2, DLX4,
SYDE1, KIF7, CSF1, PFDN6, RNASEH2A, CHIC2, EP400P1, MEGF6, CFAP20, FBXL19-AS1, MTBP, USP46, SLC19A1, RPGRIP1L, EFHC1, TMEM14A, MSMP, ZNF853, LINC02878, FAF2, GLI4, AKT1S1, CENPBD1P, SLC39A7, CRNDE,
GSTM1, SNHG4, FOCAD, RAET1E-AS1, BLTP3A, HINT2, TPM2, MTX3, RGP1, SLC29A1, GSDMD, ZNF668, PYCR3, CIAPIN1, SORBS3, NUP93, BRD2, BRD4, KPNA1, GPR68, MIR4647, NUMBL, SCRIB, AHCYL1, KIF20A,
CLCC1, GINS3, COPZ2, SCUBE3, SHCBP1, DCAF4, MNS1, MELK, LOC100289230, RAD21-AS1, METTL22, SGCB, PRSS12, CLMP, MAP2K7, RNH1, FBXL12, EIF3C, MAU2, WNT5B, DNMT1, SAYSD1, WNT9A, NACC1, TRMT1,
TMEM63B, TBX1, ZNF579, TMA16, SNORD88B, STOML1, RAVER1, ZNF319, TRIM52-AS1, GNRH1, RRAGA, RBM22, ZNF441, FLYWCH1, XAB2, POLR1E, SIMC1, STRIP1, CSNK2A2, ELOF1, APC, NPIPA1, C1orf220, NRBP2, FAM86FP,
UBXN8, APIP, TRIM35, SCARA3, TARS3, AMPD2, CARM1, ZNF500, KIFC3, GATAD2A, ZNF707, GLIS2, GNAI3, CDC23, SPC24, YJU2B, TPM4, SSBP4, BCL7C, FBN1, SNED1, FLYWCH2, MGARP, LOC202181, MRPL36,
ZNF700, TRIR, NAV1, TNPO2, TRAPPC5, RUSC2, NDST1, POP1, KDM8, SUGP1, THAP4, ZNF367, WNT2B, LOC100294145, AMFR, TIMM44, PGF, PLPP3, KEAP1, HERC4, PPAN, BORCS8, COL1A1, ZNF346, NOL12,
PRPF38B, SLC16A1-AS1, SNORA26, ECSIT, IRF2BP1, RAD21, GNAT2, FGF18, PRR7-AS1, CD99, LAMA2, TMEM8B, YJEFN3, TAF2, ZNF354B, MXRA8, DELE1, DBNDD1, SETD6, HEG1, RSPRY1, KPNA3, ERI1, BGLAP, HSPA4,
PHAX, FGFR4, PLEC, ZFP41, DTX4, CANX, SNHG19, GSTM2, ASS1, TSSK6, SLC25A46, MIR2277, CKAP4, DHRSX, SNORD75, LRRN4CL, PLAC8L1, NAPA, TPRA1, TMEM65, GFER, XPO7, RAB11B-AS1, CDON, FBXL17,
TNS2, PLPPR2, ZNF791, NLE1, TMEM167B, KAZALD1, ABCC1, PRSS54, COQ9, SNHG21, XTBD1, SNAPC2, SNORD50B, PKNOX1, DDX46, PSMA5, CFAP263, SNORA10, LNX1, ARHGEF10, GEMIN5, SCAF1, ZBED1, RALGPS2, GDF1,
DCHS1, NAGPA-AS1, SCML1, LOC338667, CCDC102B, ZNF44, TMEM143, RPS28, NAPA-AS1, HAUS6, WDR83OS, BAIAP2L2, TMEM80, TCOF1, PNPLA6, KIAA1614, SNORD23, PHF20L1, APLN, ANPEP, EBAG9, TFG, LOC100505564, PPAN-P2RY11, HLA-DOB,
ARHGEF1, CREB3, ST3GAL1, PKD1P1, LSM11, ERF, LINC00310, ANKS3, TRIM41, ZNF580, GFUS, FARSA, DCLRE1B, EMILIN1, MED30, ARL2, SPTBN5, MTMR9, COL11A2, RAET1G, PRKCSH, IL11RA, DCTN4, DDX49, NODAL,
DTWD1, GOLGA3, VASN, SH2D4A, DZIP1L, PDE4C, ATOH8, AKAP17A, CERS1, NOP16, LINC02693, BIRC5, CCDC171, INO80E, CORO1C, WARS2, SMARCE1, GABPB1-AS1, CHRAC1, GAL3ST3, MBNL1, NAA38, LOC730101, RGL2, THBS4,
PARN, TTC39B, XRCC1, ARSK, LOC100128361, PRELID3A, DPH3P1, MEF2A, H2AC15, TMEM14B, UTP6, UBLCP1, EIF3G, AMER1, PCLAF, COL6A2, ATXN7L2, RBL2, GMPS, SPOCK1, AIF1L, R3HCC1, ZNF184, SPON2, C19orf44,
NPIPA5, GMEB2, LOX, LRP11, RAB11B, LIN37, NAGPA, KCTD12, SMAD5, TMEM39B, ARID5B, FAM114A2, GSPT1, ZBTB46, ZFAT, PKD1, PCNT, LOC644656, TMEM161A, TSPAN4, RRAS2, SNHG11, TMEM220, HSPB6, SNX9,
LOC100288181, ZNF747, LARP1, YY2, POLR1G, THBS2, RCN3, CLK4, COLGALT1, MAT2A, SRFBP1, DHX34, TAF13, SFSWAP, TNS1, COL16A1, NSD1, PCDHGC3, ARB2A, ERCC1, ZNF629, ZMIZ1, CAMK2A, DECR2, LTV1,
EHD2, WDR83, TTC1, CRTC1, MIR3661, CWC25, MRPL13, NR2C2AP, SPDL1, LOC728613, ZNF565, GRWD1, FIZ1, KXD1, LOC100130219, NUDT6, PHF20, PCOLCE-AS1, LRP3, SGTB, RBFOX2, SLC35E4, ZNF696, DAB2, OSBP2,
EME1, SNORD33, GTF2F2, BBS5, TRIM52, SMAD6, HARS1, WDR4, MIPEPP3, SKP1P2, CDKL3, ZNF598, FGFRL1, REX1BD, PDE4A, COQ7, SNORD35B, IK, LIG1, SEC14L1P1, LOC654342, PYROXD1, COL6A1, ZNF358, SNORD74,
PKIG, HAS3, RECQL, WNT3, SIRT5, METRNL, SNAI1, SMAP2, ZNF628, MRPL4, WDR76, SMIM3, ECPAS, WFDC21P, SNX21, MZT2B, SF3B4, PCOLCE, FAM43A, LOC100507316, CD72, CIMIP2B, SNORD32A, COL5A2, LOC145694,
LRP1, OPLAH, KMT5A, C1orf174, CD55, ZNF440, LINC00235, SCO1, MIRLET7BHG, RAB34, CPED1, EFEMP2, MIR3176, FSTL1, SYT11, PFDN1, USE1, ZNFX1, ZSWIM9, ROBO3, LOC100132272, MEIOB, WDR47, GINS4, LRRC47,
LOC100507283, PCDHGC4, DDX11, RAN, UBALD1, TEX261, NPRL3, ATP2B4, SNORA64, C19orf48P, KATNB1, RRP15, PCDHGC5, PCDHGA5, MGRN1, PPP2CA, LRRK1, TCERG1, CTSB, PDHX, PCDHGB1, DMWD, PHF13, KCTD15, LOC100128105,
STX4, PCDHGB3, GRINA, UAP1, PCDHGA6, AEBP1, ACOX2, PCDHGB2, USP2, THAP3, LOC100130548, PCDHGA1, PRX, RILPL1, CDCA2, GPSM1, NUDT19, PCDHGA8, EIF3H, ZIC2, AMHR2, RUVBL2, LCMT2, ETF1, SNORA61,
PCDHGA4, SNORD63, CYBRD1, ASMTL, PES1, ZNF324B, LINC01311, PCDHGA2, PCDHGA9, KRI1, PCDHGA3, PCOTH, CD44, CXXC5, AAAS, TFAP4, PSMG1, PCDHGB6, GAPDHS, RNF38, PCDHGA10, HDAC3, MYPOP, PCDHGA7, ORC6,
DDR2, DEXI, RDH10, RAB8A, FGFR1, IDI2, MED1, FGF2, MAPDA, LOC100286925, C19orf47, LDLRAD2, SNORD47, PHACTR2, SH3PXD2A, TSPAN17, PCDHGA12, FAM53C, RAD51D, LRRC41, AFF4, ZNF148, PCDHGB4, ZNF174, RFXANK,
PCDHGB7, GNB1L, PCDHGA11, SLC25A24, SACS, ASMTL-AS1, ABL1, SMYD5, IFT38, C1QTNF9B, GPR153, SNHG28, DBN1, MIR4712, ZNF784, CDC42EP2, GPRIN1, PRRC1, SLC2A4RG, NOC4L, BORCS8-MEF2B, CYB5R3, SEPTIN9, RAPH1, PRKACA,
SIPA1L2, SNORD12B, TEDC2, SLC25A22, CTAGE7P, EPN1, BOD1, RTL6, LOC100652999, SNORD139, MIR3610, TSSK2, IFIT5, DHX35, HIVEP1, NSRP1, LARS1, CHD9, S1PR2, YIPF5, ARL2-SNX15, COL5A3, ARHGAP17, MAMSTR, DNAJA3,
NR1H2, ZBTB45, PSMB8, SPACA9, ATP5MC1, NGEF, NPIPB3, ISOC2, NFATC4, PXYLP1, ZNF785, DESI2, INAFM1, PCDHGB5, EP400, EXOSC9, ZNF787, CENPQ, AGO2, TTC28, SIX5, AP1M1, ZNF333, RBMS1, ANXA5,
EPS15L1, ZNF436-AS1, NDUFS6, LY6K, RIN1, LOC646903, CSNK1G3, PAIP1, ZNF584, MT2A, NEK10, SLC5A3, USP2-AS1, PIN1, LOC90784, NCDN, SSC5D, PLIN2, TP53TG5, MBLAC2, PCGF6, KIF4B, LOC729162, BRD8, DEGS1,
CHMP6, NSMCE1, RGS3, LZTS2, SLC25A6, SNORD96A, RWDD4, HSPG2, ADGRA2, BBS9, RNF207, TIPARP-AS1, SAMD1, HNRNPAB, TRIM66, AGAP11, ZHX3, ENG, DAPK2, CACNA1C, ZNF512B, CDC42EP1, ANAPC13, GIN1, SP2,
POLR3C, NPEPL1, TIGD1, XKR8, ADAMTS4, CENPK, PVT1, NKD2, PPM1F, DRC8, P2RY11, SNORD12, LTBP1, LOC100506870, RAB11FIP3, DSTYK, UBL7, TRIOBP, POLE, MIR4754, HNRNPUL1, TIGD6, LOC100505991, CHD1, AKT2,
ZNF433, UNC5B, SARS1, CYB561D1, NDUFV3, CLIC4, LYRM7, ADM, LOC100507071, MRPS6, BNIP1, FHIP2A, GLUD1, RBM27, ZNF865, ROM1, DHX29, ADCY9, RPP38-DT

Low expression (735):
MANBA, CYB5A, SUPT3H, ISCA2, C22orf15, RBP5, TMEM170A, TAPT1-AS1, FGF11, GMCL1, PPM1B, HSD17B7, STAP2, JARID2, PSEN1, LOC100506411, CLSTN3, TMEM260, TBX21, RDH11, MLXIPL, CDC14A, DNAJC18, DNAJC6, PMS2P2,
CLCN3, TSGA10, SEC23B, TP53INP2, C11orf65, YIPF3, UNC79, BPHL, DLEC1, KCNMB4, AREL1, CFAP221, SLC68A1, AFF1, PMS2P4, MAD2L1BP, HOMEZ, EXOC4, VPS50, GRIN3B, ELOVL7, CHRNA3, SUCO, PTPRA, ZNF233,
LOC728752, NUDT9, HMGCR, LRRC1, STAG3L4, ASB13, SLC5A4, MCF2L2, ACTR3C, APEH, CCDC32, ZMYND12, EIF4EBP2, OSBPL9, BCL2L11, CHCHD10, SRP54, CERT1, MAP1LC3B2, KDM7A, RALGAPA2, HSDL1, MAP3K9, RNASEK, PLEKHB1,
TMEM74B, PGM2L1, ADCK5, LOC642423, PEX1, MIP, CCNG2, MYH16, CYP51A1, SPTLC2, TDP2, C2orf15, PLPP6, H3P6, JAK3, CHD7, AKAP9, SLC15A2, PLEKHA7, ZNF566, ARHGAP27, LDHAL6A, OCIAD2, DUS4L, BEST1,
SULT1A3, B3GNT2, SECISBP2, DNAJB9, ZNF277, MIR600, RBM23, AACS, PMS2, ABHD3, FLJ44635, RNASEK-C17orf49, TNNC1, GDPD1, CPSF1, ERG28, CAPS, TMEM150A, LMTK2, GOLGA2P7, N4BP1, MFSD6, FAM185A, CFD, ZNF394,
SPATA7, TMEM102, NOS1AP, ZNF140, CHRNA5, POMZP3, OARD1, PRMT9, MKRN1, GPHN, MPND, PNPLA8, SCARF1, RCHY1, PARD6B, ARL15, PPCS, CHST6, CTRL, UBL5, ARG2, ICA1, ADAM22, RDH12, VGLL4,
HMGA1P8, FAM81A, KMO, ZFAND5, ZNF620, NATD1, ERMP1, GRIP2, MIR4658, LRBA, SH3BP1, TBC1D14, CELSR3, MFSD12, LOC148709, G3BP2, VAC14, COG5, RIMKLA, KDM4C, ATL2, F11R, LINC00921, LRRC61, LOC440300,
TP53TG1, ILRUN, RNF5, UBAP2, ACVR2B-AS1, SLC2A1-DT, HBP1, TBL2, VPS28, NEU1, SLC12A6, MUC3A, NFE2, AP5M1, GIPR, STX17-AS1, SHPK, IST1, RASSF7, EPB41, STON2, SMPDL3B, SEM1, MIR4793, CASP6,
SLC67A2, STARD10, H2AC12, ATP6V0D1, TMEM182, GCH1, TBC1D22B, TM2D1, STRBP, GTPBP2, CTH, LOC100129931, PNP, TIPE1, STARD4, MIR9-3HG, ATMIN, ZFYVE26, NDUFA5, WWP2, CHMP2A, CCZ1, ATP5MF, FOS, PTPRCAP,
P4HTM, ZDHHC13, ABHD18, CLASP2, GTF2IRD2P1, PGAP2, CPSF4, NAPSA, ERP29, ARHGEF3, DENND6A, MIR939, NCOA7, RSPH1, EAF2, FZD3, ABCA7, C1RL-AS1, FBXO34, GXYLT1, MKNK2, RBM48, TMEM60, ARF3, ABHD1,
FBXO21, SORT1, LRRC70, ATF6B, PIM2, TESMIN, NMB, ATP5MF-PTCD1, MRM3, DNAJC4, SORBS1, FAM117B, PLCH1, PPM1K, GCLC, DBI, AKNA, ZSCAN21, PCLO, PLS1, ACVR2B, STYK1, TET2, WDR59, NME3,
SHMT1, RPS6KA1, DAAM1, GNPTAB, REEP6, RAB3IP, CUTALP, SLC2A11, PIK3IP1, PDK3, STOX1, ABHD17B, ATP6V1F, EXPH5, KLHDC3, SNHG33, ITPR2, SLX1A-SULT1A3, CCDC186, CNPY3, UBR2, ANKRD24, SCD, KLB, CA11,
HSPA1L, ZC2HC1C, WNK4, RPL8, PLEKHA8, METTL27, CNNM2, LOC100507053, NOXA1, IP6K2, TNPO3, MARVELD2, ZNF518A, TRIM39, TSPAN7, GLRX5, MSI2, YIPF1, CEMIP2, GAB2, C9orf152, TMEM38B, STK26, TEX28, TLK1,
LOC100507258, BTBD8, HMGA1P4, AKAP6, SLC30A9, TRAPPC6B, GPR19, PKD1L3, TNFRSF21, PAFAH2, RASGRP1, FAM50A, MTMR14, ZNF813, RPL36A-HNRNPH2, TSG101, PMEL, BDH2, DHRS7, RAG1, LOC100093631, GAN, SAP25, NIPAL1, BMF,
MYCL, PMS2P1, CDS1, BHLHE40, TUSC2, TTC9, GNB5, MIR423, DIP2B, ANGEL1, CDKL5, MFAP3L, TIGD4, ARHGAP45, ATP6AP1, FOXH1, HID1, PPP1R21, GOLGA2P5, SCAMP1, PPP2R5C, NFIA, PTP4A1, AK7, DUSP4,
SYCE1L, GCC1, TAPT1, LIPH, IRAG1, AFTPH, GUSB, CUX1, PPP2R5E, MOB3B, LTB, BRAF, H2BC4, OTUB1, FUT8-AS1, ZNF774, CCS, ZFYVE1, TESK2, TMED10, PKIB, C1GALT1C1, KTN1-AS1, CALM1, CLTRN,
DLST, MIR635, CHURC1, PHF3, TJP3, APTX, LOC100506746, ZNF165, TCEA3, TBC1D20, SURF1, RNF43, CIMIP7, IDH1, HIBADH, MIR4720, RASAL1, KLLN, PIP4P1, TRIM54, MYB, BTBD10, TFRC, LOC692247, TRIM36,
JMJD7, NAPB, FHDC1, PBXIP1, NCKIPSD, ARF5, BBLN, MYORG, PIK3C2A, ZFTRAF1, H1-4, SFMBT1, WEE2-AS1, LCK, ZBED8L, SLC16A13, MYBPC3, TBCC, HNRNPH2, SLMAP, IL10RB-DT, SPDYE3, HMG20B, C6orf62, FA2H,
TMEM208, ACAA1, DOCK9, PET117, DHDH, BIK, C3orf52, C1orf226, BTN3A2, TPP1, DLGAP1-AS2, KMT5B, ACOT13, PLA2G12A, THYN1, RSBN1L, XIAP, TADA2B, VHL, UBN2, HSBP1L1, SLC6A6, TYW1, HDAC8, ATPAF2,
C2orf81, SPRING1, TOMM20L, HTR2B, NT5DC1, IFI30, ZNF252P, PTPRB, NPC2, TRIB3, HIP1R, DTX2P1-UPK3BP1-PMS2P11, KTN1, ZNF641, GDE1, CCDC175, VPS16, CHMP1B, CLDN12, SMARCA5, TNFSF10, FBXO16, DHCR7, ARHGAP5, RALA,
SLC39A8, PAPOLA, RNF167, MKLN1, ZNF195, ST7-AS2, BUD23, CHRNB1, TMEM256, MIR4709, GRIP1, TAX1BP1, AP1G2, GUF1, KIAA0319L, KYAT3, LOC100505942, GPAT3, FTH1P3, CRYBB2P1, STK40, CRACD, PPP4R3A, EBP, MIA2,
COA1, MOSPD1, KDM7A-DT, SMC5, SLC15A3, MLYCD, HAUS4, ZSCAN25, MIR4641, BICDL1, IFNAR2, SYNRG, SLC44A2, MYO5C, IDS, TSPAN13, MBP, FMO5, ALDH4A1, TINF2, POR, HLA-E, FAM133B, HPCA, LOC100653247,
SUPT7L, H2BC5, PARD6A, HSD17B14, NBEA, TIGD2, C1QTNF3-AMACR, CBLL1, EIF2AK1, KMT2E, ASL, HTT, CATIP, PEX11G, NME6, KLHL31, LOC389831, CRLS1, ZNF57, PLIN5, ZNF7, CRYBG2, LBR, LOC285074, ECE1,
DCAF5, YPEL2, WBP2, BAZ2A, HESX1, CARMIL1, PRORSD1P, IQUB, GPX4, LOH12CR2, CEACAM1, MARK3, ACTR1B, PPA2, CLDN7, ST7-OT3, LARGE2, TMED5, KLHDC9, INPP5J, PRICKLE4, SLC7A6OS, AVL9, RNF39, VPS13A,
LOC100128908, ZNF697, RND1, VARS2, OPN3, DENND11, ZNF451, ZNF274, ITSN2, SMIM26, PLCD1, AMACR, SERPINB9, ZDHHC3, DDC, AP4S1, LRCH4, DNAH2, TMEM139, CHST11, MDS2, NCR3LG1, ZP3, SLC52A2, PIN4P1,
PFKFB4, BRI3, DTD2, TMEM126B, HNRNPUL2-BSCL2, TOP1P1, C1orf50, DSP, CMTM8, VWA7, LOC644936, ATG7, C1RL, TAB3, CGN, CFAP96, NFATC3, TOMM6, HMGCS1, NFATC2, NOA1, H1-10, PAPSS1, MIR4695, DHRS7B,
ATP5MJ, VAMP8, USP38, ZCCHC8, REPS2, FANCF, NAMPT, GRHL3, NBEAL2, TOX4, RPS10-NUDT3, GTF2H4, DEF6, LLGL2, APOC1, TRAPPC14, GSTCD, CDS2, ACP6, CYP51A1-AS1, ITFG1, RHCE, HDAC9, FBXW4P1, ZNF721,
PMS2P9, FUCA1, CD2AP, RASSF3, RSPH9, TTC21A, TBX10, RARRES1, HTATIP2, FASTKD5, GOLGA7B, DGAT1, ARHGEF26, NIPSNAP1, NAA30, CUL1, MFSD8, KIAA0319, JKAMP, ATP1B1, MKLN1-AS, INPP5K, LOC643770, MREG, C14orf119,
MIR2110, ANKZF1, HNRNPUL2, C9orf72, RAB20, ABHD14A-ACY1, LAMTOR3, KLHDC2, WDR38, MIR1227, MYD88, EAF1, SLC7A6, PMPCB, PRR29, STAT2, TMEM248, SPTSSA, LOC100507250, TNS4, H4C8, PPM1L, GCSAM, TPD52, GLA,
SLC10A7, ZNF587B, MAN2B2, GRAMD2A, RFX3, SNX6, MVD, MON1B, MIR3917, LOC100288846

Gene set: MG-63
